GO term: 2-hydroxy-3-oxopropionate reductase activity
Species: Pseudomonas aeruginosa PAO1
Database: Gene Ontology annotations
Description: Catalysis of the reaction: (R)-glycerate + NADP+ = 2-hydroxy-3-oxopropanoate + NADPH + H+.
Identifier: GO:0008679
Parent terms: is a oxidoreductase activity, acting on the CH-OH group of donors, NAD or NADP as acceptor
Aspect: molecular function
Evidence codes: IBA biological aspect of ancestor; IEA electronic annotation

Genes annotated directly (1):
- PA1500 (2-hydroxy-3-oxopropionate reductase): enables, IEA; IBA
